delta(3,5)-delta(2,4)-dienoyl-CoA isomerase activity
Macaca mulatta, Gene Ontology annotations

Catalysis of the reaction: a (3E,5Z)-dienoyl-CoA = a (2E,4E)-(5,6-saturated)-dienoyl-CoA.

Identifier: GO:0051750
Synonyms: delta(3,5),delta(2,4)-dienoyl-coenzyme A isomerase activity; delta3,5-delta2,4-dienoyl-CoA isomerase activity
Parent terms: is a intramolecular oxidoreductase activity, transposing C=C bonds
Aspect: molecular function
Evidence codes: IEA electronic annotation

Genes annotated directly (2):
- ECH1 (enoyl-CoA hydratase 1): enables, IEA
- HNRNPL (heterogeneous nuclear ribonucleoprotein L): enables, IEA
